# sts

Organism: Homo sapiens
Source: Harmonizome dataset GeneRIF Biological Term Annotations
Set type: biological term
Association: gene-biological term associations from literature-supported statements describing functions of genes
Measurement: association by literature curation

steroid sulfatase (microsomal), isozyme S. The protein encoded by this gene catalyzes the conversion of sulfated steroid precursors to estrogens during pregnancy. The encoded protein is found in the endoplasmic reticulum, where it acts as a homodimer. Mutations in this gene are known to cause X-linked ichthyosis (XLI). [provided by RefSeq, Jul 2008] (NCBI Entrez Gene Database, 412)

Genes (25):
- BAG3 (BAG cochaperone 3)
- CD274 (CD274 molecule)
- IL12A (interleukin 12A)
- HSD17B1 (hydroxysteroid 17-beta dehydrogenase 1)
- NR4A1 (nuclear receptor subfamily 4 group A member 1)
- CA8 (carbonic anhydrase 8 (inactive))
- PLAUR (plasminogen activator, urokinase receptor)
- PTEN (phosphatase and tensin homolog)
- PTK2 (protein tyrosine kinase 2)
- CYP19A1 (cytochrome P450 family 19 subfamily A member 1)
- CHI3L1 (chitinase 3 like 1)
- HIF3A (hypoxia inducible factor 3 subunit alpha)
- STS (steroid sulfatase)
- SULT2A1 (sulfotransferase family 2A member 1)
- TP53 (tumor protein p53)
- SERPINE1 (serpin family E member 1)
- BAD (BCL2 associated agonist of cell death)
- VCX3A (variable charge X-linked 3A)
- MMP9 (matrix metallopeptidase 9)
- BCL2 (BCL2 apoptosis regulator)
- LGR5 (leucine rich repeat containing G protein-coupled receptor 5)
- SULT1E1 (sulfotransferase family 1E member 1)
- PDCD1 (programmed cell death 1)
- CYP1A2 (cytochrome P450 family 1 subfamily A member 2)
- FAS (Fas cell surface death receptor)
